Organism: Homo sapiens
Source: CellMarker 2.0
Tissue: Brain
Condition: Glioma

Marker genes (2):
- BCL6 (BCL6 transcription repressor): experiment (PMID 34267752)
- IL21 (interleukin 21): experiment (PMID 34267752)

Cell type: T follicular helper(Tfh) cell, Brain, Glioma
Cell Ontology: CL:0002038
Papers: EVA1C Is a Potential Prognostic Biomarker and Correlated With Immune Infiltration Levels in WHO Grade II/III Glioma. Frontiers in immunology 2021 (PMID 34267752)
